Organism: Mus musculus
Source: miEAA, GO Annotations indirect mature

microRNAs (1):
mmu-miR-17-5p

microRNA set: nucleus-vacuole junction (GO:0071561)
